Organism: Homo sapiens
Source: ChEA3 tissue library, other lower GI
Content: genes co-expressed with the factor in samples of this tissue

Co-expressed genes (300):
CDH26, NETO2, KCTD6, TP63, ETFBKMT, AGO3, ZNF234, HMGN1P8, STIL, MTND2P40, KIF18A, TEX15, RP11-163E9.1, R3HDM1, SCEL, SRSF12, ZNF461, RP11-342L8.2, ZNF829, CEP128, MINDY2, PCDHA10, ZNF492, ZNF221, ANKS1B,
LUZP2, ZNF667, ZNF429, ZNF595, PAX9, OVCH2, STAU2, KLHL14, SYCP2L, IMPG2, PAWR, OR5P3, TATDN2P3, ARID4B, TMEM232, REST, ATAD5, U2SURP, RNF175, KIF3A, SOX2, FBXO45, GPR137C, ST8SIA5, GPALPP1,
ZNF790, ARHGEF28, OR5P4P, OR5P1P, ECT2L, GTPBP10, ZNF385D, PPP4R4, TLCD5, CCNE1, ZNF430, ACBD7, GPR87, CNOT7, TXNP5, HSPA4L, GRM1, ZNF615, SCN1A, NEMF, PURG, LDHAL6A, SEC22A, IL1RAPL2, ZNF639,
FDXACB1, TMPRSS11A, EFCAB6, ZNF675, PNMA2, RP11-656G20.1, KRR1, ZFP30, ZNF569, UACA, ABRAXAS1, DUS4L, C6orf163, SREK1, RBBP8, ZNF546, PABPC1P7, RUFY3, RFTN2, RWDD2A, RUFY2, ZFP82, BLOC1S5, OR5P2, CEP97,
ZNF772, ZNF833P, SCAI, ZNF713, PLCD4, ZNF812P, ZNF257, HAT1, ZNF732, USP44, NPHP3, FBXO5, PAPOLG, POLR3GP1, TTPAL, VEZT, ZNF253, GAS2, PCDHB13, CRPPA, AFG2A, HMGB1P14, TLL2, PIGA, ZNF432,
ANKRD20A10P, C12orf56, RP11-511H9.3, ZNF470, SLC39A10, ZNF891, MRPL50P2, TSGA10, RPAP3, ZNF658, ANKRD45, RP11-453E17.4, C18orf54, RP11-81A1.3, RBM39, RP11-382A20.3, NSD3, RPP14, RASSF9, AC008914.1, MCF2L2, EFCAB7, MTND4LP9, SRP72, RDX,
NUP42, ODF2L, B3GALNT2, FGF12, SEH1L, ZNF681, CIP2A, EPHX4, DNM3, PHF6, TEX47, CTAGE7P, CATSPERT, CYP27C1, QTMAN, ECT2, ALCAM, PPM1K, TTLL5, ZNF302, ZGRF1, TRPC6, ANKDD1A, RAD17, ZNF826P,
CFAP20DC, RGR, PAICSP4, ZNF614, ZNF426, TSNAX-DISC1, GPR83, HFM1, EXPH5, DDX11L1, DNTTIP2, TRIM13, CRNKL1, SP4, ZFP69B, CTDSPL2, HAPLN1, METTL8, EXOSC6, RO60, MCM8, ZNHIT6, CENPI, FZD3, ZNF260,
GSTCD, NAA15, DNAL1, RP11-47I22.4, KIAA0586, RP11-437B10.1, AGGF1P8, PMP2, THAP9, SANBR, CSPP1, SENP7, RP11-479F13.1, RP11-424I3.1, SUV39H2, FRA10AC1, VNN3P, AC007040.11, S100PBP, DPY19L1P1, LRRIQ3, CENATAC, CCNT1, SCAF11, CBX3P2,
CTC-303L1.1, ZNF121, RBL1, MTBP, MIGA1, NLGN1, CACNB4, BNIP3P27, CAPNS2, ALG6, SGO2, FSD2, MTA3, DDX43, NEK4, LHX8, UEVLD, FBXO22, AP000857.2, RP11-263K4.1, ZWILCH, TBX18, GPRASP3, SLC35D4, IFT88,
SCLT1, SEPTIN14, ATP6V0A2, KRCC1, ZNF804B, WDHD1, GRIK2, ZNF529, CCDC158, STYX, PLK4, COL21A1, ZNF850, NAA35, AC079753.4, HNRNPCP6, GULP1, RPL18AP14, RP11-603J24.9, PPP1R3A, DUTP3, ST13P16, CEP290, C1GALT1P1, ATXN3,
WNK3, IFT56, RP11-532L16.1, ARMC2, ENPP5, RP11-777F6.3, PPP1R12A, RP13-1056D16.2, OR5E1P, ZNF285, SPATA6, LIN9, ZFP14, C5orf24, AC021876.4, RBM25, RP11-255H23.2, ZNF570, UTP15, APPBP2, GRHL3, CTD-2062F14.2, RCN2, MRS2, PTCD2

Transcription factor: SIM2 (SIM bHLH transcription factor 2)
